Organism: Rattus norvegicus
Source: Rat Genome Database disease ontology annotations
Evidence codes: ISO sequence orthology

Genes annotated directly (1):
- Gas2 (growth arrest-specific 2): ISO from OMIM

Disease: autosomal recessive nonsyndromic deafness 125
An autosomal recessive nonsyndromic deafness characterized by congenital nonsyndromic sensorineural hearing loss hat has material basis in homozygous mutation in the GAS2 gene on chromosome 11p14.
Identifier: DOID:0061124
Synonyms: autosomal recessive deafness 125; DFNB125; HEARING LOSS, AUTOSOMAL RECESSIVE 125
Parent terms: is a autosomal recessive nonsyndromic deafness
